# ZNF784 (zinc finger protein 784)

Organism: Homo sapiens
Source: ChEA3 tissue library, lymphatic
Content: genes co-expressed with the factor in samples of this tissue

Co-expressed genes (300):
KMT5C VPS4A IRF2BP1 ZNF263 PHLDB3 BRICD5 PPP1R37 TMEM238 RHBDL1 HCN3 KLHL22 PIP5KL1 SRPK3 TMEM240 WASH3P UCK1 DLX4 COPRS RNASE10 LONP1 SRRM3 ERI3 TSSK3 FAM86C2P NMRAL1
CRMP1 MAP3K10 AC234582.1 ADCK1 FBXL16 SSC4D ELAVL3 TP53TG5 SYT13 CYP2D8P MAP2K7 NHLH1 SRRM5 GRID2IP ADAM11 AC000095.9 CLBA1 DRGX APC2 WDR88 PHYHIPL LENG9 RFNG ONECUT2 HDAC10
BRD9 BRF1 FGF17 BRINP1 SF3A2 NFKBIB ASIC4 BAIAP2L2 HMGN2P3 RCOR2 SLC8A2 NALF2 RP11-61N20.3 KISS1R NOTUM PCDHB18P SPTBN2 RP11-1166P10.1 CCDC187 STK11 ALLC CPNE6 KRT18P20 CRHR2 PDIA2
AP3D1 BCO1 RP11-529F4.1 RP11-20I20.1 BEST2 GLI4 CELF3 GABRD AQP10 KCNQ2 RP11-666O2.4 RP11-234A1.1 CDK5R2 PSG1 METAP1D CCER2 STX5 BARHL1 FCN2 PCDHB10 BMS1P12 IRX2 ELAVL4 DUX4L32 CUX2
RP13-638C3.6 EIF3B FP325317.1 INSM1 AC009948.7 ACTL6B CARS2 RAX DNAJB3P MSI1 FIZ1 DPP10 RAC1P4 SHISAL2B TFAP2B MTND3P22 MSH4 HEPACAM2 CHEK2P2 AGFG2 AC104057.1 CICP9 PKIB OR7C1 CEACAMP10
ATOH1 HNRNPH1P3 POLR3DP1 MTCO3P43 AL357140.1 RP1-203P18.1 CEACAMP11 SOX1 AQP4 RP11-404F10.6 RPS3AP39 RP11-321E2.8 RP11-321E2.9 POU4F2 CBLL2 AP000361.2 MTCO1P21 MTND5P8 MC2R IGFBPL1 DYNLL1P1 SHC1P1 C18orf63 AL356806.3 PHB1P5
RP1-4G17.5 REXO1L6P RP11-551G24.3 KCNH1 RSAD1 RP11-447H19.2 FAM90A17 RP11-311D14.1 RP11-713C19.2 AC092568.1 CTC-575C13.4 C2orf69P3 AC136352.2 RP11-272P10.3 YPEL5P3 RP11-321E2.7 RP3-481A17.1 CUL4AP1 FAM166AP2 VN1R69P RP11-552O4.2 VTI1BP4 NEUROD4 RP1-99E18.2 AC004022.8
UNCX AKIRIN1P1 AK4P6 SGO1P1 LUZP4 GRXCR1 KCNJ18 CRIPTOP2 RPL18AP15 PTTG3P SALL3 TMEM253 MTND1P35 PAICSP4 OR4D9 RP11-249L21.4 ZNF859P ZNF479 KCTD9P3 SAGE2P SOD2P1 UBE2V1P11 YWHAEP5 RP11-65E22.2 ADAM24P
SEZ6L KCND2 RP1-136J15.5 ATP13A1 XPOTP1 RPS2P48 OR4C13 AC021106.1 ELOA3BP RP11-25J3.2 OSBPL9P2 TCP10L3 AC104131.1 RP11-568G20.2 CDHR3 HMGB1P46 SKA2P1 RP13-492C18.2 RP11-560B16.5 RP5-837M10.1 ENHO SINHCAFP2 TRAPPC12 USH2A ANKS3
PCSK1N SYT8 RP6-159A1.2 RP11-211A18.2 ZNF536 POU3F2 EZH2P1 RAP1GAP MTATP6P26 KCNMB3P1 GAPDHP24 PANX3 THAP12P1 CTC-441N14.4 SLC31A1P1 TMEM25 RP11-301G23.1 POU1F1 CHCHD2P6 BRAFP1 YBX1P1 PSG9 RPS3AP34 PCDHB12 POLRMT
HMGB1P11 KHDC4 RP11-697H10.1 SLITRK1 CLK2P1 PCNPP5 CD164L2 MED25 KRT36 RP11-160C18.2 SLC47A2 GSK3A TPI1P1 RPH3A BCRP7 AC016734.2 SPMAP2 PSAPL1 CTXN1 SEMA3E PRDX1P1 BICRA RP4-792G4.3 NACA2 SSU72
ZMAT4 CTC-429P9.4 KLHL10 RP11-656G20.1 EIF4BP2 AUTS2 RBFOX1 NAGPA SNRPD2P1 LYRM9 SPATA46 PCDH8 RP4-614C10.1 PCLO AC145141.1 MAP2K2 LRTM2 MROH8 RIMBP2 HDHD5 RP11-287D1.3 SPTBN4 PSG6 KIAA2013 MYOZ2
